# PMC6695399-41598 2019 48447 MOESM2 ESM.xlsx-Table S19-Table S19 Common List Of Up-Regulated mRNA And Predicted Up-Regulated mRNA Derived From Down-Regulated miRNA

Organism: Homo sapiens
Source: Enrichr library Rummagene signatures
Set type: gene sets mined from supplementary tables of open-access papers
Resource: https://rummagene.com/

Labelled up (14):
- BTBD9 (BTB domain containing 9)
- CADM1 (cell adhesion molecule 1)
- COL9A2 (collagen type IX alpha 2 chain)
- DGKI (diacylglycerol kinase iota)
- GBX2 (gastrulation brain homeobox 2)
- KCNC1 (potassium voltage-gated channel subfamily C member 1)
- KIF26B (kinesin family member 26B)
- MARCHF1 (membrane associated ring-CH-type finger 1)
- PLXNA4 (plexin A4)
- SLC24A2 (solute carrier family 24 member 2)
- SLC24A4 (solute carrier family 24 member 4)
- TLR4 (toll like receptor 4)
- WNT2B (Wnt family member 2B)
- ZHX3 (zinc fingers and homeoboxes 3)

Study: PMC6695399
